Organism: Homo sapiens
Source: miEAA, miRTarBase mature

microRNAs (6):
- hsa-let-7c-3p
- hsa-miR-1273h-3p
- hsa-miR-3166
- hsa-miR-4643
- hsa-miR-4771
- hsa-miR-8485

microRNA set: FLVCR2
